Set: regulation of mrna polyadenylation
Species: Homo sapiens
Database: Harmonizome dataset GO Biological Process Annotations 2015
Description: Any process that modulates the frequency, rate or extent of mRNA polyadenylation. (Gene Ontology, GO_1900363)
Link: http://amigo.geneontology.org/amigo/term/GO:1900363
Set type: biological process

Genes (9):
CTR9 RNF40 CDK9 ZC3H14 SUPT5H CCNT1 CPEB3 RNF20 NELFE
